Organism: Canis lupus familiaris
Source: Gene Ontology annotations
Aspect: molecular function
Evidence codes: IBA biological aspect of ancestor; IEA electronic annotation

Genes annotated directly (3):
- AADAC (arylacetamide deacetylase): enables, IBA; IEA
- LIPE: enables, IEA
- ABHD2: enables, IEA

GO term: diacylglycerol lipase activity
Catalysis of the reaction: a diacylglycerol + H2O = a fatty acid + a monoacylglycerol + H+.
Identifier: GO:0120516
Parent terms: is a lipase activity
